Bisoprolol hemifumarate
Homo sapiens, DSigDB

Evidence: text mining of abstracts

Genes named with it (3):
- BBS9 (Bardet-Biedl syndrome 9): PMID 22553280, 20433962, 24607107, 23648556, 20185141
- PLXNA3 (plexin A3): PMID 24574595, 19481278, 21129714, 21180027, 21118175
- ACE (angiotensin I converting enzyme): PMID 20528880, 24161596, 19697290, 21551161, 23466153, 22238982
